Gene set: Loeys-Dietz syndrome
Species: Homo sapiens
Database: Enrichr library Rare Diseases AutoRIF Gene Lists
Set type: genes associated with a disease
Resource: https://amp.pharm.mssm.edu/geneshot/

Genes (112):
- BMPR2 (bone morphogenetic protein receptor type 2)
- TGFBR1 (transforming growth factor beta receptor 1)
- MVP (major vault protein)
- DOCK8 (dedicator of cytokinesis 8)
- ORMDL1 (ORMDL sphingolipid biosynthesis regulator 1)
- PMS1 (PMS1 homolog 1, mismatch repair system component)
- SRI (sorcin)
- CCN2 (cellular communication network factor 2)
- PDF (peptide deformylase, mitochondrial)
- BMP4 (bone morphogenetic protein 4)
- AAAS (aladin WD repeat nucleoporin)
- FBN1 (fibrillin 1)
- PKD1 (polycystin 1, transient receptor potential channel interacting)
- DPT (dermatopontin)
- MYEF2 (myelin expression factor 2)
- PRKG1 (protein kinase cGMP-dependent 1)
- LMX1B (LIM homeobox transcription factor 1 beta)
- LTBP1 (latent transforming growth factor beta binding protein 1)
- COL8A2 (collagen type VIII alpha 2 chain)
- TGFB2 (transforming growth factor beta 2)
- CDKN1A (cyclin dependent kinase inhibitor 1A)
- SLC24A5 (solute carrier family 24 member 5)
- MFSD6 (major facilitator superfamily domain containing 6)
- COIL (coilin)
- FLNB (filamin B)
- ADAMTS2 (ADAM metallopeptidase with thrombospondin type 1 motif 2)
- MAPK1 (mitogen-activated protein kinase 1)
- BAD (BCL2 associated agonist of cell death)
- SLC40A1 (solute carrier family 40 member 1)
- DCN (decorin)
- KERA (keratocan)
- HP (haptoglobin)
- RYR1 (ryanodine receptor 1)
- GULP1 (GULP PTB domain containing engulfment adaptor 1)
- NPPC (natriuretic peptide C)
- EFEMP2 (EGF-like fibulin extracellular matrix protein 2)
- TGFB3 (transforming growth factor beta 3)
- NOTCH1 (notch receptor 1)
- FOXP3 (forkhead box P3)
- BMPR1A (bone morphogenetic protein receptor type 1A)
- TYR (tyrosinase)
- PKD2 (polycystin 2, transient receptor potential cation channel)
- C3 (complement C3)
- SLC12A1 (solute carrier family 12 member 1)
- FKBP14 (FKBP prolyl isomerase 14)
- RUNX1 (RUNX family transcription factor 1)
- MFAP5 (microfibril associated protein 5)
- SLC2A10 (solute carrier family 2 member 10)
- BMP2 (bone morphogenetic protein 2)
- IDE (insulin degrading enzyme)
- NAB1 (NGFI-A binding protein 1)
- PDIA2 (protein disulfide isomerase family A member 2)
- AGTR2 (angiotensin II receptor type 2)
- LOX (lysyl oxidase)
- CNP (2',3'-cyclic nucleotide 3' phosphodiesterase)
- STAT3 (signal transducer and activator of transcription 3)
- NMS (neuromedin S)
- GREM1 (gremlin 1, DAN family BMP antagonist)
- UFD1 (ubiquitin recognition factor in ER associated degradation 1)
- MYLK (myosin light chain kinase)
- SMAD2 (SMAD family member 2)
- NF1 (neurofibromin 1)
- CTXN2 (cortexin 2)
- TGFB1 (transforming growth factor beta 1)
- TGFBR2 (transforming growth factor beta receptor 2)
- ACVRL1 (activin A receptor like type 1)
- TRAF6 (TNF receptor associated factor 6)
- DUT (deoxyuridine triphosphatase)
- PHACTR1 (phosphatase and actin regulator 1)
- MYH11 (myosin heavy chain 11)
- MSTN (myostatin)
- AHR (aryl hydrocarbon receptor)
- AXIN1 (axin 1)
- STAT4 (signal transducer and activator of transcription 4)
- SKI (SKI proto-oncogene)
- TGFBR3 (transforming growth factor beta receptor 3)
- ANKAR (ankyrin and armadillo repeat containing)
- C2 (complement C2)
- STAT5B (signal transducer and activator of transcription 5B)
- HIBCH (3-hydroxyisobutyryl-CoA hydrolase)
- FLNA (filamin A)
- MTHFR (methylenetetrahydrofolate reductase)
- WNT1 (Wnt family member 1)
- COL2A1 (collagen type II alpha 1 chain)
- DCD (dermcidin)
- SMAD3 (SMAD family member 3)
- CAPN14 (calpain 14)
- ACE (angiotensin I converting enzyme)
- STAT1 (signal transducer and activator of transcription 1)
- GLS (glutaminase)
- TSLP (thymic stromal lymphopoietin)
- TGFBRAP1 (transforming growth factor beta receptor associated protein 1)
- ACTA2 (actin alpha 2, smooth muscle)
- LUM (lumican)
- GATA4 (GATA binding protein 4)
- ALK (ALK receptor tyrosine kinase)
- MARCO (macrophage receptor with collagenous structure)
- COL5A2 (collagen type V alpha 2 chain)
- FBN2 (fibrillin 2)
- OSGEPL1 (O-sialoglycoprotein endopeptidase like 1)
- NUCLEOLIN (nucleolin multifunctional protein)
- ANG (angiogenin)
- BGN (biglycan)
- SELENON (selenoprotein N)
- MAPK8 (mitogen-activated protein kinase 8)
- CD4 (CD4 molecule)
- ADA (adenosine deaminase)
- MMUT (methylmalonyl-CoA mutase)
- SMAD4 (SMAD family member 4)
- COL3A1 (collagen type III alpha 1 chain)
- IL13 (interleukin 13)
- INPP1 (inositol polyphosphate-1-phosphatase)
